# extracellular ligand-gated monoatomic ion channel activity

Organism: Caenorhabditis elegans
Source: Gene Ontology annotations
Aspect: molecular function
Evidence codes: IDA direct assay; IEA electronic annotation

Enables the transmembrane transfer of an ion by a channel that opens when a specific extracellular ligand has been bound by the channel complex or one of its constituent parts.

Genes annotated directly (5):
- acr-3 (Acetylcholine receptor subunit beta-type acr-3): enables, IDA PMID:9606719; IEA
- gab-1 (Gamma-aminobutyric acid receptor subunit beta): enables, IDA PMID:12421359; IEA
- pbo-5 (Proton-gated ion channel subunit pbo-5): enables, IDA PMID:18191228; IEA
- pbo-6 (Proton-gated ion channel subunit pbo-6): enables, IDA PMID:18191228; IEA
- unc-38 (Acetylcholine receptor subunit alpha-type unc-38): enables, IDA PMID:9606719; IEA

Genes annotated directly: enables, IEA (96):
- lgc-16 (Neurotransmitter-gated ion-channel ligand-binding domain-containing protein)
- lgc-52 (Ligand-gated ion channel 50)
- lgc-4 (Ligand-gated ion channel 4)
- acr-2 (Acetylcholine receptor subunit beta-type acr-2)
- lgc-15 (Neurotransmitter-gated ion-channel ligand-binding domain-containing protein)
- lgc-36 (Ligand-Gated ion Channel)
- avr-14 (Ig-like domain-containing protein;Neurotransmitter-gated ion-channel ligand-binding domain-containing protein)
- glc-2 (Glutamate-gated chloride channel subunit beta)
- cup-4 (Acetylcholine receptor-like protein cup-4)
- lgc-12 (Ligand-Gated ion Channel)
- lgc-26 (Acetylcholine receptor-like protein cup-4)
- des-2 (Acetylcholine receptor DES-2-like protein;Acetylcholine receptor subunit alpha-type des-2)
- acc-2 (Acetylcholine-gated chloride channel subunit acc-2)
- lgc-33 (Neurotransmitter-gated ion-channel ligand-binding domain-containing protein)
- lgc-58 (Ligand-Gated ion Channel)
- lgc-14 (Neurotransmitter-gated ion-channel ligand-binding domain-containing protein)
- acr-7 (Acetylcholine receptor subunit alpha-type acr-7)
- lgc-38 (Gamma-aminobutyric acid receptor subunit beta)
- lgc-57 (Glycine receptor subunit beta-type 4)
- lgc-11 (Neur_chan_LBD domain-containing protein)
- lgc-29 (Neurotransmitter-gated ion-channel ligand-binding domain-containing protein)
- M03F8.6 (Neur_chan_LBD domain-containing protein)
- lgc-13 (Neurotransmitter-gated ion-channel ligand-binding domain-containing protein)
- exp-1 (Gamma-aminobutyric acid receptor exp-1)
- acr-21 (AcetylCholine Receptor)
- lgc-39 (Ligand-Gated ion Channel)
- lgc-5 (Neurotransmitter-gated ion-channel ligand-binding domain-containing protein)
- lgc-21 (Neurotransmitter-gated ion-channel ligand-binding domain-containing protein)
- unc-63 (Acetylcholine receptor subunit alpha-type unc-63)
- acr-11 (AcetylCholine Receptor)
- acr-10 (AcetylCholine Receptor)
- lgc-42 (Ligand-Gated ion Channel)
- unc-29 (Acetylcholine receptor subunit beta-type unc-29)
- lgc-20 (Neurotransmitter-gated ion-channel ligand-binding domain-containing protein)
- acr-5 (Acetylcholine receptor subunit alpha-type acr-5)
- lgc-6 (Neurotransmitter-gated ion-channel ligand-binding domain-containing protein)
- lgc-45 (Ligand-Gated ion Channel)
- acr-16 (Acetylcholine receptor subunit alpha-type acr-16)
- lgc-40 (Ligand-Gated ion Channel)
- lgc-19 (Neur_chan_memb domain-containing protein;Neurotransmitter-gated ion-channel ligand-binding domain-containing protein)
- T25F10.4 (Neur_chan_LBD domain-containing protein)
- deg-3 (Acetylcholine receptor subunit alpha-type deg-3)
- lgc-44 (Neur_chan_LBD domain-containing protein)
- lgc-7 (Ligand-Gated ion Channel)
- lgc-37 (Ligand-Gated ion Channel)
- acr-25 (AcetylCholine Receptor)
- acr-24 (AcetylCholine Receptor)
- lev-1 (Acetylcholine receptor subunit beta-type lev-1)
- lev-8 (AcetylCholine Receptor)
- lgc-50 (Ligand-gated ion channel 50)
- acr-6 (AcetylCholine Receptor)
- lgc-32 (Neurotransmitter-gated ion-channel ligand-binding domain-containing protein)
- lgc-1 (Neur_chan_LBD domain-containing protein)
- lgc-30 (Neurotransmitter-gated ion-channel ligand-binding domain-containing protein)
- acc-4 (Acetylcholine-gated ion channel acc-4;Ligand-Gated ion Channel)
- lgc-55 (Ligand-Gated ion Channel)
- lgc-25 (Acetylcholine receptor-like protein cup-4)
- acr-17 (AcetylCholine Receptor;Neur_chan_memb domain-containing protein)
- glc-4 (Glutamate-gated ChLoride channel)
- eat-2 (Neuronal acetylcholine receptor subunit eat-2)
- acr-9 (AcetylCholine Receptor)
- acr-23 (Acetylcholine receptor monepantel-1;Betaine receptor acr-23)
- lgc-47 (Ligand-gated ion channel 50)
- lgc-24 (Acetylcholine receptor-like protein cup-4)
- acr-14 (AcetylCholine Receptor)
- lgc-35 (Gamma-aminobutyric acid receptor subunit beta)
- lgc-46 (putative ligand-gated ion channel 46)
- acr-19 (AcetylCholine Receptor)
- lgc-49 (Ligand-Gated ion Channel)
- lgc-28 (Acetylcholine receptor-like protein cup-4)
- lgc-41 (Ligand-Gated ion Channel)
- acr-20 (AcetylCholine Receptor)
- lgc-48 (Ligand-gated ion channel 50)
- lgc-56 (Ligand-Gated ion Channel;Ligand-gated ion channel 50)
- lgc-27 (Neurotransmitter-gated ion-channel ligand-binding domain-containing protein)
- lgc-17 (Neurotransmitter-gated ion-channel ligand-binding domain-containing protein)
- acr-15 (Acetylcholine receptor subunit alpha-type acr-15)
- acc-1 (Acetylcholine-gated chloride channel subunit acc-1;Ligand-gated ion channel 50)
- lgc-8 (Ligand-Gated ion Channel)
- lgc-43 (Neurotransmitter-gated ion-channel ligand-binding domain-containing protein)
- avr-15 (Ig-like domain-containing protein;Neurotransmitter-gated ion-channel transmembrane domain-containing protein)
- glc-1 (Glutamate-gated chloride channel alpha)
- lgc-31 (Neur_chan_memb domain-containing protein;Neurotransmitter-gated ion-channel transmembrane domain-containing protein)
- lgc-22 (ShKT domain-containing protein)
- lgc-23 (Acetylcholine receptor-like protein cup-4)
- mod-1 (Serotonin-gated chloride channel mod-1)
- lgc-18 (Neurotransmitter-gated ion-channel ligand-binding domain-containing protein)
- lgc-51 (Ligand-Gated ion Channel)
- lgc-53 (Neur_chan_memb domain-containing protein)
- acr-8 (AcetylCholine Receptor)
- lgc-34 (Neurotransmitter-gated ion-channel ligand-binding domain-containing protein)
- acc-3 (Acetylcholine-gated chloride channel subunit acc-3)
- lgc-10 (Neur_chan_LBD domain-containing protein)
- lgc-54 (Ligand-Gated ion Channel)
- lgc-9 (Neurotransmitter-gated ion-channel ligand binding domain protein)
- acr-18 (AcetylCholine Receptor)

Further genes annotated to more specific terms (8):
glr-1, glr-2, glr-3, glr-4, glr-5, glr-6, glr-7, nmr-2

Identifier: GO:0005230
Parent terms: is a ligand-gated monoatomic ion channel activity
Child terms with annotated genes: excitatory extracellular ligand-gated monoatomic ion channel activity (66); transmitter-gated monoatomic ion channel activity (48)
